STAT6 (signal transducer and activator of transcription 6) (part 2 of 2)
Homo sapiens, GTRD 20.06

Method: at least one ChIP-seq meta-cluster of the factor in the promoter, -1000 to +100 bp from the transcription start site

Bound genes, continued:
KLHDC9, KLHL12, KLHL18, KLHL20, KLHL24, KLHL25, KLHL3, KLHL32, KLHL5, KLHL6, KMT2A, KMT2D, KNL1, KNTC1, KPNA2, KPNA4, KPNA6, KPTN, KRAS, KRR1, KRT15, KRT42P, KRTAP12-3, KRTCAP2, KSR2,
KTI12, KYAT3, KYNU, L2HGDH, LACTB, LAIR1, LAMA2, LAMP1, LAMTOR1, LAMTOR3, LAPTM4A, LAPTM5, LARP1, LARP4, LARP7, LARS2, LATS1, LAX1, LCK, LCMT2, LCP2, LDHA, LDLRAD3, LDLRAD4, LDLRAP1,
LEF1, LEF1-AS1, LEKR1, LEMD1, LEMD3, LENG9, LETMD1, LGALSL, LGI4, LGMN, LGR5, LHFPL2, LIAS, LIFR, LILRB2, LIMD2, LIMS1, LIN37, LIN52, LIN54, LIN7C, LINC-PINT, LINC00240, LINC00426, LINC00620,
LINC00656, LINC00665, LINC00667, LINC00861, LINC00877, LINC00881, LINC00886, LINC00911, LINC00921, LINC00933, LINC01007, LINC01132, LINC01215, LINC01260, LINC01278, LINC01303, LINC01353, LINC01359, LINC01366, LINC01409, LINC01504, LINC01547, LINC01558, LINC01606, LINC01635,
LINC01679, LINC01703, LINC01736, LINC01844, LINC01864, LINC01970, LINC02125, LINC02180, LINC02288, LINC02328, LINC02366, LINC02371, LINC02391, LINC02404, LINC02572, LINC02684, LINC02709, LINC02724, LINC02851, LINC02901, LINC02914, LINC03011, LINC03021, LINC03062, LINC03103,
LINS1, LIPG, LIPT1, LIX1L-AS1, LMAN2, LMAN2L, LMLN, LMNB1, LMNB1-DT, LMNTD2, LNCATV, LNP1, LNPEP, LNPK, LNX2, LOC100128059, LOC100130357, LOC100131038, LOC100131553, LOC100420116, LOC100420642, LOC100421273, LOC100421465, LOC100421468, LOC100422493,
LOC100422622, LOC100506235, LOC100507250, LOC100996660, LOC101927018, LOC101927661, LOC101927687, LOC101927708, LOC101928053, LOC101928389, LOC102723701, LOC105274304, LOC105369728, LOC105370169, LOC105370532, LOC105370777, LOC105370947, LOC105371279, LOC105371773, LOC105374971, LOC105375614, LOC105375671, LOC105375924, LOC105376314, LOC107984643,
LOC124900193, LOC124900217, LOC124900275, LOC124900339, LOC124900363, LOC124901355, LOC124901405, LOC124902629, LOC124902769, LOC124903852, LOC124906209, LOH12CR2, LPCAT3, LPGAT1, LPGAT1-AS1, LPIN2, LPIN3, LPP-AS2, LPXN, LRATD2, LRBA, LRCH4, LRFN2, LRG1, LRP2BP,
LRP3, LRPPRC, LRR1, LRRC27, LRRC28, LRRC34, LRRC37A5P, LRRC46, LRRC58, LRRC61, LRRC7, LRRC73, LRRC77P, LRRC8D, LRRN3, LRWD1, LSM8, LSP1, LTAP1, LTB, LTBP4, LTBR, LTO1, LUC7L2, LY6E,
LY9, LYAR, LYN, LYPD5, LYPLA1, LYPLAL1, LYPLAL1-DT, LYRM2, LYRM4, LYRM7, LYSMD1, LZTFL1, LZTS2, MACF1, MAD1L1, MAEA, MAF1, MAGEF1, MAGOHB, MAIP1, MAK, MALAT1, MAML2, MAN1B1, MAN1B1-DT,
MAN2C1, MANEA-DT, MANSC1, MAP1A, MAP2K1, MAP2K2, MAP2K3, MAP2K6, MAP3K1, MAP3K12, MAP3K14, MAP3K20, MAP3K3, MAP3K4, MAP3K4-AS1, MAP3K7, MAP4K4, MAPDA, MAPK11, MAPK14, MAPK6, MAPKAP1, MAPKAPK3, MAPKAPK5, MAPKAPK5-AS1,
MAPRE2, MARCHF6, MARCHF6-DT, MARCHF8, MARCHF9, MARF1, MARK3, MARK4, MARS1, MAST4, MASTL, MAT2B, MATN1, MAU2, MAX, MAZ, MB21D2, MBD4, MBD5, MBD6, MBLAC2, MBNL1, MBTD1, MBTPS1, MCCC1,
MCCC2, MCL1, MCM10, MCM4, MCM6, MCM7, MCM8, MCMBP, MCOLN1, MCPH1, MCPH1-DT, MCRS1, MCU, MCUR1, MDC1, MDH1, MDH1B, MDH2, MDM2, MDN1, ME2, MEAK7, MECP2, MED1, MED13,
MED14, MED15, MED18, MED20, MED22, MED23, MED24, MED28, MED28-DT, MED31, MED4, MED8, MEGF9, MEIS2, MEPCE, MEST, METAP2, METTL14, METTL14-DT, METTL16, METTL17, METTL18, METTL23, METTL25, METTL2B,
METTL3, METTL9, MEX3B, MFF, MFF-DT, MFGE8, MFNG, MFSD1, MFSD11, MFSD6, MGAT1, MGRN1, MGST3, MHENCR, MICB, MICOS13, MICU1, MICU2, MIEF2, MIER3, MIGA2, MINDY1, MINPP1, MIPOL1, MIR1-1HG,
MIR100, MIR101-1, MIR103A1, MIR103B1, MIR106AHG, MIR107, MIR1183, MIR1200, MIR1205, MIR1206, MIR122HG, MIR1243, MIR1246, MIR1251, MIR1252, MIR125B1, MIR1265, MIR1270, MIR1272, MIR1279, MIR128-1, MIR1283-2, MIR1284, MIR1291, MIR1295A,
MIR1295B, MIR1296, MIR1297, MIR1298, MIR1302-7, MIR1305, MIR1322, MIR133A1HG, MIR133B, MIR135A2, MIR141, MIR1468, MIR146B, MIR148B, MIR1537, MIR155HG, MIR15B, MIR16-1, MIR16-2, MIR17HG, MIR181A1, MIR181A2, MIR181B1, MIR1912, MIR1913,
MIR193BHG, MIR196A1, MIR200C, MIR200CHG, MIR2052, MIR2053, MIR206, MIR211, MIR2113, MIR2113HG, MIR2116, MIR215, MIR216A, MIR216B, MIR217, MIR218-1, MIR223HG, MIR22HG, MIR2355, MIR299, MIR300, MIR302A, MIR302C, MIR302CHG, MIR302D,
MIR302F, MIR30B, MIR30D, MIR3117, MIR3120, MIR3121, MIR3124, MIR3126, MIR3140, MIR3142HG, MIR3143, MIR3145, MIR3148, MIR3153, MIR3156-1, MIR3161, MIR3162, MIR3165, MIR3167, MIR3169, MIR3173, MIR3182, MIR3192, MIR3193, MIR3199-2,
MIR3202-2, MIR320A, MIR320C1, MIR323A, MIR329-1, MIR329-2, MIR331, MIR34C, MIR3591, MIR3612, MIR3619, MIR3646, MIR3650, MIR365A, MIR3660, MIR3662, MIR3666, MIR367, MIR3671, MIR3678, MIR3679, MIR3681, MIR3681HG, MIR3682, MIR3684,
MIR3686, MIR378F, MIR378J, MIR383, MIR384, MIR3912, MIR3935, MIR3938, MIR3939, MIR3941, MIR3942, MIR3943, MIR3945HG, MIR3973, MIR3974, MIR3975, MIR3976, MIR4256, MIR4263, MIR4264, MIR4268, MIR4271, MIR4272, MIR4275, MIR4276,
MIR4278, MIR4280, MIR4288, MIR4292, MIR4293, MIR4300, MIR4301, MIR4302, MIR4303, MIR4308, MIR4317, MIR4319, MIR4327, MIR4328, MIR4422, MIR4423, MIR4425, MIR4429, MIR4436A, MIR4439, MIR4447, MIR4450, MIR4451, MIR4453HG, MIR4458HG,
MIR4460, MIR4462, MIR4465, MIR4470, MIR4474, MIR4479, MIR448, MIR4482, MIR4490, MIR4491, MIR449A, MIR449B, MIR449C, MIR4503, MIR4505, MIR450A1, MIR450A2, MIR450B, MIR4512, MIR4514, MIR4515, MIR4518, MIR4521, MIR4522, MIR4526,
MIR4529, MIR4533, MIR454, MIR4638, MIR4639, MIR4643, MIR4645, MIR4652, MIR4659A, MIR4659B, MIR4660, MIR4661, MIR4665, MIR4670, MIR4677, MIR4694, MIR4698, MIR4699, MIR4703, MIR4704, MIR4706, MIR4714, MIR4729, MIR4735, MIR4736,
MIR4744, MIR4748, MIR4752, MIR4753, MIR4769, MIR4772, MIR4774, MIR4780, MIR4790, MIR4791, MIR4797, MIR4798, MIR4799, MIR4802, MIR4804, MIR488, MIR489, MIR5002, MIR5011, MIR504, MIR5087, MIR513B, MIR513C, MIR517B, MIR5188,
MIR518A1, MIR5190, MIR5192, MIR519A1, MIR520D, MIR521-1, MIR521-2, MIR543, MIR548AO, MIR548AS, MIR550A1, MIR550B1, MIR551B, MIR553, MIR5571, MIR5582, MIR5588, MIR559, MIR563, MIR5687, MIR569, MIR5690, MIR5693, MIR5697, MIR5702,
MIR5704, MIR571, MIR573, MIR5739, MIR5787, MIR580, MIR581, MIR582, MIR584, MIR591, MIR592, MIR597, MIR598, MIR599, MIR604, MIR605, MIR6072, MIR6077, MIR6078, MIR6082, MIR6085, MIR610, MIR6129, MIR613, MIR6133,
MIR615, MIR618, MIR634, MIR642B, MIR643, MIR648, MIR6514, MIR653, MIR659, MIR6715A, MIR6715B, MIR6718, MIR6719, MIR6740, MIR6781, MIR6863, MIR7-3, MIR7-3HG, MIR758, MIR759, MIR802, MIR873, MIR875, MIR933, MIR941-1,
MIR941-2, MIR941-3, MIR941-4, MIR941-5, MIR944, MIR99A, MIRLET7A1, MIRLET7A1HG, MIRLET7A2, MIRLET7C, MIRLET7D, MIRLET7F1, MIRLET7G, MIRLET7IHG, MIS12, MIS18A, MITD1, MITF, MKLN1, MLH1, MMACHC, MMADHC, MMS22L, MNT, MOB3A,
MOB4, MOBP, MON2, MORF4L1, MORF4L2, MORN1, MOV10, MPC1, MPC2, MPHOSPH9, MPI, MPND, MPP7, MPV17L2, MRFAP1, MRPL1, MRPL10, MRPL18, MRPL19, MRPL20, MRPL21, MRPL24, MRPL27, MRPL30, MRPL32,
MRPL33, MRPL34, MRPL36, MRPL4, MRPL40, MRPL44, MRPL48, MRPL54, MRPL55, MRPL57, MRPS12, MRPS14, MRPS16, MRPS18B, MRPS18C, MRPS21, MRPS22, MRPS23, MRPS24, MRPS25, MRPS28, MRPS30, MRPS30-DT, MRPS31, MRPS7,
MRS2, MRTFA, MRTO4, MSANTD2, MSANTD2-AS1, MSH6, MSL2, MSL3P1, MSMO1, MT-ATP6, MT-CO1, MT-CO3, MT-CYB, MT-ND1, MT-ND2, MT-ND5, MT-ND6, MT-RNR1, MT-RNR2, MT-TA, MT-TC, MT-TE, MT-TF, MT-TH, MT-TI,
MT-TL1, MT-TL2, MT-TM, MT-TN, MT-TP, MT-TQ, MT-TS2, MT-TT, MT-TV, MT-TW, MT-TY, MTAP, MTARC2, MTCO3P12, MTERF1, MTERF2, MTERF3, MTF1, MTF2, MTFR2, MTHFD1L, MTHFR, MTHFSD, MTIF3, MTMR11,
MTMR14, MTNAP1, MTND1P18, MTND5P11, MTO1, MTOR, MTPN, MTR, MTRFR, MTSS1, MTURN, MTX3, MUC20, MUS81, MVD, MX2, MXD1, MXD3, MYADM, MYBPC1, MYC, MYCBP2, MYCL, MYCN, MYCT1,
MYG1, MYH9, MYL12B, MYL5, MYL6, MYL6B, MYL6B-AS1, MYLK3, MYNN, MYO18A, MYO19, MYO1D, MYO1E, MYO1H, MYO9A, MYO9B, N4BP1, NAA15, NAA35, NAA38, NAA80, NAAA, NABP1, NACA, NADK,
NAE1, NAGK, NAGPA, NALCN, NANOS3, NANP, NANS, NAPA, NARS1, NASP, NATD1, NAV1, NAV3, NAXD, NBN, NBR1, NCAPD2, NCAPG, NCBP2, NCBP2AS2, NCDN, NCF2, NCF4, NCLN, NCOA4,
NCSTN, NDC1, NDE1, NDEL1, NDFIP1, NDUFA11, NDUFA12, NDUFA2, NDUFA7, NDUFA9, NDUFAF1, NDUFAF3, NDUFAF4, NDUFAF5, NDUFB1, NDUFB3, NDUFB5, NDUFB9, NDUFC1, NDUFS3, NDUFS6, NDUFS7, NDUFS8, NDUFV2-AS1, NEAT1,
NECAB3, NECAP1, NECAP2, NEDD9, NEK10, NEK11, NEK8, NEK9, NELFE, NEMP1, NEURL2, NEUROD4, NF1, NFAT5, NFATC1, NFE2L1, NFE2L1-DT, NFE2L2, NFIB, NFKB1, NFKBIA, NFKBIL1, NFKBIZ, NFS1, NFX1,
NFYC, NIBAN3, NICN1, NIF3L1, NIFK, NIFK-AS1, NINJ1, NINJ2, NIP7, NIPAL1, NIT1, NKAPD1, NKAPL, NKD1, NKG7, NKIRAS1, NKTR, NKX2-5, NLE1, NLK, NLRC5, NLRP2, NLRP3, NLRP6, NMD3,
NME1, NME1-NME2, NMRAL1, NMT1, NMT2, NNT, NOA1, NOC3L, NOCT, NOL11, NOL6, NOL8, NOP10, NOP14, NOP16, NOP58, NOPCHAP1, NOSIP, NPAS1, NPAT, NPB, NPC1, NPC2, NPL, NPM1,
NPRL2, NPRL3, NPTN, NR1H2, NR2C2AP, NR3C1, NR4A1, NR4A1AS, NR4A2, NR4A3, NR5A2, NR6A1, NRBP1, NRDC, NRL, NRSN2-AS1, NRXN3, NSA2, NSL1, NSMAF, NSMCE1, NSMCE2, NSMCE4A, NSRP1, NSUN3,
NSUN4, NSUN6, NT5C, NTAQ1, NUCLEOLIN, NUDC, NUDCD1, NUDCD3, NUDT15, NUDT18, NUDT21, NUDT22, NUDT4, NUDT5, NUDT9, NUP107, NUP153, NUP205, NUP210, NUP210P1, NUP35, NUP37, NUP42, NUP43, NUP54,
NUP62, NUP85, NUP88, NUP98, NUSAP1, NUTM1, NWD1, NXPH1, OAS1, OAS2, OAZ1, OCIAD1, OCIAD2, ODAD1, ODC1, ODR4, OFD1, OGA, OGFOD1, OGFOD2, OGT, OIP5, OLR1, OPA3, OR10AA1P,
OR1F2P, ORC1, ORC4, ORMDL3, OSBPL10, OSBPL9, OSCP1, OSER1, OSER1-DT, OSGEP, OSGEPL1, OSGEPL1-AS1, OTUD1, OTUD3, OTUD5, OTUD6B, OTUD6B-AS1, OXA1L, OXA1L-DT, OXR1, OXSR1, P2RY10, P2RY12, P2RY8, P4HA1,
P4HA2, P4HA3-AS1, PA2G4, PAAF1, PABIR3, PABPN1, PACC1, PACSIN2, PAFAH1B2, PAFAH2, PAICS, PAIP2B, PAK1, PAK4, PALD1, PALLD, PAN2, PANK1, PANK3, PANO1, PAPOLA, PAPPA2, PARP10, PARP16, PARP2,
PARP8, PARP9, PARPBP, PATL1-DT, PATL2, PAWR, PAXBP1-AS1, PBX1, PC, PCBP1-AS1, PCBP2, PCDH1, PCF11, PCGF3, PCIF1, PCLAF, PCM1, PCMT1, PCMTD1, PCNA, PCNP, PCSK4, PCSK5, PDCD11, PDCD1LG2,
PDCD6, PDCD6IP, PDE11A, PDE4D, PDE4D-AS1, PDE4DIPP6, PDE6D, PDE8B, PDHA1, PDIA4, PDK2, PDP2, PDPR2P, PDS5A, PDSS1, PDZD2, PEA15, PEAK1, PECAM1, PELO, PELO-AS1, PELP1-DT, PER1, PET100, PEX13,
PEX5, PEX6, PFKFB2, PFKM, PFN4, PGAM5, PGAP2, PGBD2, PGBD4, PGGT1B, PGLS, PGM3, PGRMC2, PHAF1, PHB2, PHC1, PHC3, PHF1, PHF12, PHF23, PHF5A, PHF8, PHLDA1, PHLDB1, PHLPP1,
PHOSPHO2, PHPT1, PHYH, PI16, PIBF1, PICALM, PIGC, PIGK, PIGN, PIGW, PIGX, PIH1D1, PIH1D2, PIK3C2B, PIK3CA, PIK3IP1, PIK3R1, PIK3R2, PIK3R3, PIK3R4, PILRB, PIM1, PIMREG, PIP4P1, PIP4P2,
PIPOX, PIRAT1, PISD, PITPNB, PITPNM2, PKIA, PKIB, PKM, PLA2G6, PLBD1, PLBD1-AS1, PLCL1, PLCL2, PLCXD2, PLD3, PLEC, PLEK, PLEKHA3, PLEKHA7, PLEKHA8P1, PLEKHB2, PLEKHJ1, PLEKHM3, PLK2, PLK4,
PLOD1, PLPP6, PLXDC1, PLXDC2, PLXNC1, PLXND1, PMEL, PMFBP1, PML, PMM1, PMVK, PNISR, PNN, PNP, PNPLA8, PNRC1, PNRC1-DT, POC1A, POC5, POGLUT1, POLD4, POLDIP3, POLE4, POLG, POLG-DT,
POLG2, POLI, POLQ, POLR1C, POLR2E, POLR2I, POLR2J4, POLR3B, POLR3D, POLR3E, POLR3GL, POLRMT, POMP, POP7, POPDC2, POR, POU2F1, POU5F2, PPA1, PPA2, PPAN, PPAN-P2RY11, PPARG, PPAT, PPCDC,
PPCS, PPEF1, PPFIA1, PPFIA4, PPIA, PPIB, PPIH, PPIL3, PPIP5K2, PPM1G, PPM1H, PPM1L, PPM1N, PPME1, PPP1R10, PPP1R11, PPP1R12A, PPP1R13B, PPP1R13B-DT, PPP1R13L, PPP1R15A, PPP1R15B, PPP1R16B, PPP1R18, PPP1R2,
PPP1R21, PPP1R8, PPP2CA, PPP2R1B, PPP2R2A, PPP2R3C, PPP2R5E, PPP3CA, PPP3CA-DT, PPP3R1, PPP4C, PPP4R3A, PPP4R3B, PPP4R3B-DT, PPTC7, PPWD1, PRAM1, PRANCR, PRC1, PRCP, PRDM1, PRDM10, PRDM2, PRDM8, PRDX1,
PRDX2, PRDX6, PRELID3A, PRH1, PRH1-PRR4, PRKAB1, PRKAB1-AS1, PRKAB2, PRKAR2A-AS1, PRKCD, PRKCE, PRKCH, PRKCH-AS1, PRKCI, PRKCQ-AS1, PRKD3, PRKD3-DT, PRKDC, PRKRIP1, PRMT1, PRMT5, PRMT5-DT, PRMT7, PRNP, PROSER2-AS1,
PROSER3, PRPF31, PRPF38A, PRPF4, PRPF40A, PRPF40B, PRPF8, PRPSAP1, PRPSAP2, PRR13, PRR14L, PRR3, PRR4, PRRC1, PRRC2A, PRRC2C, PRRG2, PRSS22, PRSS3P3, PSD, PSD2-AS1, PSIP1, PSMA1, PSMA2, PSMA3,
PSMA3-AS1, PSMA4, PSMA5, PSMA8, PSMB1, PSMB10, PSMB3, PSMB4, PSMB6, PSMB7, PSMB8, PSMB8-AS1, PSMB9, PSMC1P4, PSMC2, PSMC3, PSMC4, PSMC5, PSMD12, PSMD2, PSMD3, PSMD4, PSMD5, PSMD7, PSMD7-DT,
PSMD8, PSME3, PSME3IP1, PSMG2, PSTK, PTBP3, PTDSS1, PTEN, PTGER4, PTGES3, PTGES3P5, PTGFRN, PTK2, PTK6, PTMS, PTPA, PTPMT1, PTPN1, PTPN22, PTPN4, PTPN6, PTPRF, PTPRO, PTRH2, PTRHD1,
PUF60, PUM1, PUM3, PURA, PUS1, PUS10, PUS3, PVT1, PXDNL, PXK, PXN-AS1, PYM1, QPCTL, QRICH1, QSER1, QTGAL, QTMAN, QTRT1, RAB11A, RAB11FIP2, RAB11FIP4, RAB13, RAB18, RAB26, RAB28,
RAB30, RAB30-DT, RAB35, RAB39A, RAB3D, RAB3GAP1, RAB3GAP2, RAB5A, RAB5IF, RAB7A, RABEPK, RABGAP1L, RABGAP1L-DT, RABGGTA, RABIF, RABL3, RAC2, RACGAP1, RAD1, RAD17, RAD21, RAD50, RAD51, RAD51-AS1, RAD51B,
RAD51C, RAD52, RAD54L, RALBP1, RALGAPA1, RALGDS, RALY, RAMAC, RANBP2, RANBP3, RANBP3-DT, RAP1GAP, RAP2A, RAPGEF3, RAPGEF6, RARA, RARS1, RASA1, RASGRP2, RASGRP3, RASGRP4, RASSF7, RBBP4, RBBP5, RBBP7,
RBFA, RBIS, RBKS, RBL1, RBM12B, RBM12B-DT, RBM15, RBM15-AS1, RBM17, RBM22, RBM23, RBM26, RBM26-AS1, RBM27, RBM27-POU4F3, RBM28, RBM39, RBM4, RBM45, RBM47, RBM4B, RBM7, RBM8A, RBMS1, RBMXL1,
RC3H1, RC3H2, RCAN1, RCAN3, RCC1, RCC2, RCCD1, RCHY1, RCL1, RCOR3, RDH13, RDH14, REEP6, REG3G, RELCH, REPIN1, RER1, RERE, REXO2, REXO5, RFC1, RFC5, RFFL, RFT1, RFX7,
RGL2, RGL4, RGS1, RGS10, RGS12, RGS18, RGS9, RHBDD1, RHBDD3, RHEBL1, RHEX, RHNO1, RHOA, RHOBTB3, RHOG, RHOH, RHOT1, RIBC1, RIBC2, RICTOR, RILPL2, RIMKLB, RIMOC1, RIN3, RIOK2,
RIOK3, RIPOR1, RIPOR2, RITA1, RLF, RLIG1, RLIM, RMDN3, RMI1, RMND1, RMP24, RMST, RN7SKP114, RN7SKP153, RN7SKP9, RN7SL153P, RN7SL369P, RN7SL38P, RN7SL473P, RN7SL521P, RN7SL555P, RN7SL559P, RN7SL645P, RN7SL756P, RN7SL820P,
RNA5SP146, RNA5SP18, RNA5SP223, RNA5SP441, RNA5SP478, RNA5SP492, RNASEK, RNASEK-C17orf49, RNF111, RNF121, RNF125, RNF13, RNF139, RNF139-DT, RNF166, RNF167, RNF187, RNF220, RNF32-DT, RNF34, RNF6, RNFT1, RNFT1-DT, RNFT2, RNH1,
RNPC3, RNPC3-DT, RNPEPL1, RNPS1, RNU1-108P, RNU1-51P, RNU11, RNU12, RNU2-17P, RNU2-2, RNU4-2, RNU4-29P, RNU4ATAC, RNU5A-1, RNU5B-1, RNU5F-1, RNU6-1, RNU6-1231P, RNU6-163P, RNU6-559P, RNU6-643P, RNU6-7, RNU6-8, RNU6-803P, RNU6-919P,
RNU6-939P, RNU6-980P, RNU6-993P, RNU7-1, RNU7-27P, RNU7-60P, RNVU1-1, RNVU1-14, RNVU1-19, RNVU1-2, RNVU1-21, RNVU1-27, RNVU1-3, RO60, ROBO3, ROCK1, RORA-AS1, RPA1, RPA2, RPA3, RPAIN, RPAP1, RPAP2, RPF1, RPF2,
RPGRIP1, RPGRIP1L, RPIA, RPL10A, RPL11, RPL13AP17, RPL15, RPL17, RPL17-C18orf32, RPL17P22, RPL18, RPL21, RPL22, RPL23A, RPL23AP5, RPL23AP85, RPL24, RPL26, RPL26L1, RPL26L1-AS1, RPL27, RPL27A, RPL29, RPL31, RPL31P24,
RPL32, RPL32P30, RPL34, RPL34-DT, RPL36, RPL37, RPL37A, RPL37A-DT, RPL38, RPL4, RPL5P9, RPL6, RPL7A, RPL7AP40, RPL8P5, RPL9, RPL9P14, RPLP0, RPLP1, RPP38, RPP38-DT, RPP40, RPPH1, RPRM, RPS11,
RPS12, RPS14, RPS15, RPS15A, RPS18, RPS19, RPS20, RPS23, RPS25, RPS26, RPS27, RPS27L, RPS28, RPS29, RPS3A, RPS4X, RPS5P4, RPS6, RPS6KA1, RPS6KA2, RPS6KA5, RPS7, RPS8, RPS9, RPSA,
RPSAP74, RPTOR, RPUSD4, RRAGC, RRAGC-DT, RRBP1, RRN3P1, RRP12, RRP15, RRS1, RRS1-DT, RSBN1L, RSF1, RSL1D1, RSL24D1, RSPH3, RSPH4A, RSPRY1, RSRC2, RSRP1, RSU1, RTCA, RTF2, RTKN2, RTN4,
RTTN, RUBCN, RUFY3, RUNDC3B, RUVBL1, RWDD2A, RXRB, S100A11, S100A9, S100PBP, SACK1E, SACM1L, SAE1, SAFB, SAMD13, SAMSN1, SAMSN1-AS1, SANBR, SAP18, SAP30, SAP30-DT, SAR1A, SARS2, SART1, SASS6,
SAT1, SAT1-DT, SATB1, SBNO1, SBNO2, SC5D, SCAF11, SCAMP3, SCAMP5, SCAND1, SCAPER, SCARNA2, SCFD1, SCFD2, SCIMP, SCML4, SCN4A, SCN8A, SCOC, SCYL3, SDAD1, SDCBP, SDCBP2-AS1, SDCCAG8, SDE2,
SDF2, SDHC, SDR39U1, SEC11A, SEC11C, SEC14L1, SEC22A, SEC22B, SEC22C, SEC23B, SEC61B, SEC62, SEC63, SECISBP2, SELENOI, SELENOK, SELENOOLP, SELPLG, SENCR, SENP2, SENP7, SENP8, SEPTIN11, SEPTIN4, SEPTIN7,
SEPTIN7-DT, SEPTIN7P2, SEPTIN8, SEPTIN9, SERAC1, SERBP1, SERINC1, SERINC5, SERP1, SERPINE2, SERTAD1, SERTAD2, SESN1, SESN3, SET, SETD1A, SETD3, SETD5, SETDB2, SETMAR, SEZ6, SF1, SF3A2, SF3A3, SF3B1,
SF3B5, SF3B6, SFMBT2, SFR1, SFT2D3, SFXN4, SFXN5, SGIP1, SGK1, SGO1, SH2B1, SH2D2A, SH2D3A, SH2D3C, SH3BGR, SH3BGRL3, SH3BP1, SH3BP2, SH3BP5L, SH3KBP1, SH3RF2, SH3TC2-DT, SHARPIN, SHLD1, SHOC2,
SHPK, SHQ1, SHROOM3, SHTN1, SIAH1, SIDT2, SIGLEC12, SIN3A, SINHCAF, SIPA1, SIRAL1, SIRPB2, SIRT6, SIVA1, SKA1, SKA3, SKAP2, SKIC2, SKIC3, SLA, SLA2, SLAMF1, SLAMF8, SLC11A1, SLC11A2,
SLC12A2, SLC12A2-DT, SLC15A3, SLC15A4, SLC16A1, SLC16A13, SLC16A3, SLC16A6, SLC1A3, SLC20A1, SLC22A20P, SLC22A4, SLC24A1, SLC24A4, SLC25A11, SLC25A13, SLC25A16, SLC25A19, SLC25A22, SLC25A26, SLC25A31, SLC25A32, SLC25A45, SLC25A46, SLC26A11,
SLC26A4, SLC29A2, SLC2A11, SLC2A9, SLC30A5, SLC30A6, SLC30A6-DT, SLC31A1, SLC33A1, SLC33A2, SLC35A4, SLC35A5, SLC35B2, SLC35B3, SLC35D3, SLC36A1, SLC36A4, SLC38A10, SLC38A4-AS1, SLC39A10, SLC39A4, SLC39A7, SLC39A8, SLC39A9, SLC3A2,
SLC41A2, SLC43A1, SLC44A1, SLC49A4, SLC4A11, SLC4A1AP, SLC4A7, SLC50A1, SLC52A2, SLC5A6, SLC60A2, SLC60A2-DT, SLC61A1, SLC6A16, SLC6A6, SLC7A6OS, SLC9A8, SLCO2B1, SLFN11, SLFN5, SLFNL1, SLIRP, SLMAP, SLU7, SLX9,
SMAD2, SMAD3, SMARCA2, SMARCA5, SMARCC2, SMARCD1, SMARCD2, SMARCD3, SMC1A, SMC1B, SMC4, SMG1, SMG1P1, SMG5, SMG6, SMG7, SMG7-AS1, SMIM12, SMNDC1, SMUG1, SMYD1, SMYD3, SMYD5, SNAI3, SNAP23,
SNAPC3, SNAPC5, SND1, SNED1, SNHG1, SNHG10, SNHG11, SNHG16, SNHG25, SNHG29, SNHG3, SNHG35, SNHG5, SNHG8, SNIP1, SNORA13, SNORA24, SNORA24B, SNORA26, SNORA2C, SNORA36C, SNORA50C, SNORA73A, SNORA7A, SNORA9,
SNORD101, SNORD104, SNORD118, SNORD1C, SNORD25, SNORD26, SNORD27, SNORD28, SNORD37, SNORD3J, SNORD42B, SNORD46, SNORD49A, SNORD50B, SNORD54, SNORD55, SNORD58B, SNORD84, SNRNP200, SNRNP35, SNRNP48, SNRNP70, SNRPA, SNRPA1, SNRPA1-DT,
SNRPC, SNRPD2, SNRPE, SNRPF, SNRPF-DT, SNRPG, SNU13, SNUPN, SNX1, SNX13, SNX14, SNX16, SNX17, SNX27, SNX31, SNX8, SNX9-AS1, SOAT1, SOCS1, SOCS2, SOCS3, SOCS3-DT, SOCS5, SOD2, SON,
SORBS2-AS1, SORL1-AS1, SORT1, SOX12, SOX2-OT, SOX6, SP110, SP2, SP4, SPAG16, SPAG17, SPAG5, SPAG7, SPAST, SPATA13, SPATA41, SPATC1, SPDL1, SPECC1, SPHK2, SPINK4, SPINK5, SPINT2, SPOCK2, SPON2,
SPOP, SPRED1, SPRING1, SPRTN, SPRYD7, SPTAN1, SQSTM1, SRA1, SRCAP, SREBF2, SREK1, SREK1IP1, SRFBP1, SRGN, SRP14, SRP14-DT, SRP19, SRP54, SRP68, SRPRA, SRRM5, SRRT, SRSF10, SRSF11, SRSF2,
SRSF5, SRSF7, SS18, SS18L2, SSBP1, SSNA1, SSR3, SSR4, SSU72, SSX2IP, ST13, ST3GAL1, ST3GAL5, ST6GAL1, ST6GALNAC3, STAB2, STAG1, STAG2, STAG3, STAMBPL1, STAP2, STARD10, STARD4, STAT1, STAT2,
STAT3, STAT4, STAT4-AS1, STAT6, STEAP2-AS1, STING1, STIP1, STK11IP, STK17B, STK24, STK35, STK38L, STK40, STRADA, STRIP1, STT3A, STT3B, STX11, STX18-AS1, STXBP3, STXBP4, STYXL1, SUB1, SUCLA2, SUCLA2-AS1,
SUGCT, SUGP1, SUGT1, SUGT1-DT, SULT1B1, SULT6B1, SUN2, SUPT16H, SUPT3H, SUPT4H1, SUPT5H, SUPT6H, SUPT7L, SUPV3L1, SVIP, SYNC, SYNE1, SYNE2, SYNGAP1, SYNGR2, SYNJ1, SYNRG, SYS1, SYS1-DBNDD2, SYTL3,
SZRD1, SZT2, TACC1, TACC2, TADA3, TAF1, TAF10, TAF12, TAF15, TAF2, TAF3, TAF4B, TAF6L, TAF7, TAF9, TAF9B, TAFA2, TAGAP, TAGLN2, TAOK1, TAPBPL, TARBP1, TARBP2, TARDBP, TARS1,
TARS2, TASOR2, TASP1, TAT-AS1, TATDN1, TATDN3, TBC1D1, TBC1D14, TBC1D15, TBC1D17, TBC1D19, TBC1D20, TBC1D23, TBC1D4, TBC1D5, TBC1D8, TBCB, TBCC, TBCCD1, TBCD, TBCK, TBK1, TBL1X, TBL1XR1, TBL3,
TBP, TBPL1, TBX3, TBX6, TCAIM, TCAM1P, TCEA2, TCERG1, TCF3, TCF7L2, TCHP, TCP1, TCP11L2, TCTA, TCTN2, TDG, TDO2, TDP2, TDRKH, TDRKH-AS1, TEN1, TEN1-CDK3, TESK2, TESPA1, TET3,
TEX10, TEX14, TEX2, TEX264, TEX9, TFEB, TFPT, TFRC, TGFBR3, TGFBRAP1, TGIF1, TGIF2, TGOLN2, TGS1, TH2LCRR, THADA, THAP1, THAP2, THAP4, THAP5, THAP6, THAP7, THAP7-AS1, THAP8, THAP9,
THBS4, THNSL1, THRAP3, THRB, THSD4, THTPA, THUMPD1, THUMPD3, THUMPD3-AS1, TIAL1, TIGD5, TIMELESS, TIMM22, TIMM50, TIMM9, TIMMDC1, TINF2, TIPARP, TIPE1, TIPIN, TKFC, TLCD1, TLCD2, TLDC2, TLE3,
TLE4, TLE5, TLL2, TLR10, TLR4, TLR5, TM2D1, TM7SF2, TM7SF3, TM9SF2, TMBIM1, TMBIM6, TMC5-AS1, TMC6, TMCO1, TMCO6, TMED1, TMED10, TMED2, TMED5, TMEM106B, TMEM116, TMEM123, TMEM126B, TMEM127,
TMEM131L, TMEM141, TMEM144, TMEM14C, TMEM167A, TMEM167B, TMEM167B-DT, TMEM18, TMEM183A, TMEM186, TMEM187, TMEM205, TMEM208, TMEM209, TMEM220, TMEM223, TMEM232, TMEM245, TMEM248, TMEM25, TMEM254, TMEM258, TMEM259, TMEM260, TMEM267,
TMEM30A-DT, TMEM38B, TMEM39A, TMEM41B, TMEM62, TMEM68, TMEM69, TMEM70, TMEM71, TMEM79, TMEM87A, TMEM8B, TMEM91, TMEM94, TMF1, TMIGD1, TMIGD2, TMIGD3, TMTC3, TMUB2, TNFAIP3, TNFAIP8, TNFRSF10D, TNFRSF14, TNFRSF1A,
TNFSF13, TNFSF13B, TNFSF15, TNFSF8, TNIK, TNIP1, TNK2, TNPO2, TNPO3, TNRC6A, TNRC6B, TNS2, TNS2-AS1, TNS3, TNS4, TOB1, TOB1-AS1, TOB2, TOE1, TOM1L2, TOMM40, TOP2B, TOR1A, TOX-DT, TOX3,
TP53, TP53BP1, TP53BP2, TP53TG5, TPD52, TPD52L2, TPI1P2, TPM3P9, TPMT, TPP1, TPP2, TPR, TPRG1, TRAC, TRAF2, TRAF3IP3, TRAFD1, TRAIP, TRAJ7, TRAK2, TRAP1, TRAPPC10, TRAPPC2, TRAPPC2L, TRAPPC3,
TRAPPC4, TRAPPC6A, TRAV26-1, TRBV27, TREM1, TREML2, TRGJP1, TRGJP2, TRIB1, TRIM2, TRIM21, TRIM22, TRIM24, TRIM26, TRIM36, TRIM37, TRIM38, TRIM39, TRIM4, TRIM41, TRIM44, TRIM46, TRIM47, TRIM69, TRIM7,
TRIP12, TRIP4, TRMT1, TRMT13, TRMT44, TRMT6, TROAP, TRPM1, TRPT1, TRUB1, TSC22D1, TSGA10, TSLIG1, TSN, TSNAX, TSNAX-DISC1, TSNAX-DT, TSPAN1, TSPAN8, TSPYL1, TSSC4, TSTD3, TTBK2, TTC14, TTC14-DT,
TTC19, TTC21B, TTC23, TTC23-AS1, TTC28-AS1, TTC31, TTC32, TTC33, TTC36-AS1, TTC38, TTC39C, TTC5, TTC9C, TTLL4, TTLL5, TTLL6, TTYH1, TTYH2, TTYH3, TUBA1B, TUBA1C, TUBGCP3, TUBGCP5, TUBGCP6, TUFM,
TULP3, TUT1, TUT7, TXNDC11, TXNDC16, TXNDC17, TXNIP, TXNRD1, TYSND1, TYW1B, TYW2, TYW5, TZMP1, U2SURP, U2SURP-AS1, UBA5, UBA7, UBAC2, UBALD2, UBAP2, UBAP2L, UBB, UBC, UBE2B, UBE2D3,
UBE2F, UBE2F-SCLY, UBE2G1, UBE2K, UBE2N, UBE2Q1, UBE2Q2, UBE2Q2P1, UBE2QL1, UBE2R2, UBE2V2, UBL7, UBL7-DT, UBLCP1, UBN1, UBN2, UBP1, UBQLN1, UBQLN1-AS1, UBR2, UBR7, UBXN1, UBXN2A, UBXN4, UBXN6,
UBXN7, UCHL5, UCK2, UCKL1, UFM1, UFSP2, UGDH, UGDH-AS1, UGGT1, UGP2, UHRF2, UIMC1, ULBP3, ULK3, ULK4, UMAD1, UNC119B, UNC45A, UNC5B-AS1, UNC80, UNK, UPK2, UPRT, UQCC1, UQCC4,
UQCC6, UQCRB, UQCRB-AS1, UQCRC2, UQCRQ, UROS, USB1, USO1, USP15, USP17L18, USP17L24, USP24, USP30, USP32, USP34, USP35, USP36, USP38, USP38-DT, USP48, USP49, USP5, USP51, USP53, USP54,
USP7, USP7-AS1, USP9X, USPL1, UTP11, UTP14A, UTP18, UTP23, UTP25, UTP3, UVRAG, VAC14, VAMP1, VAMP4, VAMP8, VASP, VAV3, VAV3-AS1, VCF1, VCF2, VCP, VCPIP1, VDAC1, VDAC2, VDAC3,
VEZT, VGF, VIM, VIM-AS1, VKORC1, VMAC, VMP1, VNN3P, VPS11, VPS13B-DT, VPS13D, VPS18, VPS33A, VPS36, VPS41, VPS45, VPS50, VPS51, VPS52, VPS54, VPS8, VPS9D1, VRK3, VSIG10, VWA3B,
WAPL, WARS2, WARS2-AS1, WASF1, WASF2, WASH3P, WASHC2A, WASHC2C, WASHC2FP, WASHC5, WBP1, WBP11, WBP2, WDPCP, WDR1, WDR11, WDR11-DT, WDR12, WDR26, WDR27, WDR36, WDR37, WDR4, WDR45, WDR54,
WDR55, WDR59, WDR5B, WDR5B-DT, WDR6, WDR62, WDR73, WDR74, WDR77, WDR81, WDR82, WDR86-AS1, WDR89, WDTC1, WEE2-AS1, WHAMM, WHR1, WIPF1, WIPF2, WNT5B, WRAP53, WRNIP1, WSB1, WSB2, WWP2,
XAB2, XKR9, XNDC1N, XPC, XPNPEP3, XPOTP1, XRCC3, XRCC4, XRCC5, XRCC6, XRN2, XTBD1, XYLT1, YAE1, YAE1-DT, YARS1, YBX3, YIPF3, YIPF4, YJU2, YKT6, YME1L1, YOD1, YPEL5, YTHDC1,
YTHDC2, YTHDF1, YTHDF2, YWHAB, YWHAE, YWHAZ, YY1, Y_RNA, Z93241.1, Z98752.4, ZAP70, ZAR1L, ZBED11, ZBED6, ZBTB1, ZBTB10, ZBTB20, ZBTB25, ZBTB3, ZBTB35, ZBTB37, ZBTB41, ZBTB5, ZBTB7B, ZBTB9,
ZC2HC1C, ZC3H11A, ZC3H12A, ZC3H12D, ZC3H18, ZC3HC1, ZCCHC8, ZCWPW1, ZDHHC12, ZDHHC16, ZDHHC18, ZDHHC5, ZDHHC9, ZEB1, ZEB1-AS1, ZEB2, ZEB2-AS1, ZFAND3, ZFAND3-DT, ZFAND4, ZFAND5, ZFAT, ZFC3H1, ZFHX2, ZFP3,
ZFP3-DT, ZFP36, ZFP36L1, ZFP62, ZFP91, ZFTRAF1, ZFYVE16, ZFYVE19, ZFYVE21, ZFYVE26, ZHX2, ZKSCAN3, ZKSCAN5, ZMAT2, ZMAT3, ZMPSTE24, ZMYM1, ZMYND12, ZNF100, ZNF101, ZNF136, ZNF143, ZNF143-AS1, ZNF17, ZNF174,
ZNF181, ZNF184, ZNF185, ZNF19, ZNF20, ZNF200, ZNF207, ZNF215, ZNF217, ZNF219, ZNF223, ZNF226, ZNF227, ZNF25, ZNF25-DT, ZNF251, ZNF260, ZNF263, ZNF274, ZNF276, ZNF277, ZNF280C, ZNF280D, ZNF283, ZNF292,
ZNF296, ZNF3, ZNF317, ZNF319, ZNF320, ZNF324B, ZNF335, ZNF337-AS1, ZNF33A, ZNF33B, ZNF341-AS1, ZNF346, ZNF350, ZNF354B, ZNF365, ZNF37A, ZNF383, ZNF391, ZNF395, ZNF398, ZNF408, ZNF410, ZNF417, ZNF420, ZNF425,
ZNF431, ZNF432, ZNF438, ZNF444, ZNF462, ZNF470, ZNF473, ZNF48, ZNF484, ZNF493, ZNF497, ZNF501, ZNF507, ZNF512, ZNF514, ZNF518A, ZNF525, ZNF544, ZNF548, ZNF555, ZNF569, ZNF570, ZNF572, ZNF573, ZNF574,
ZNF576, ZNF580, ZNF583, ZNF585A, ZNF585B, ZNF587, ZNF605, ZNF613, ZNF616, ZNF622, ZNF627, ZNF646, ZNF649, ZNF665, ZNF668, ZNF692, ZNF692-DT, ZNF70, ZNF700, ZNF704, ZNF705A, ZNF718, ZNF726, ZNF761, ZNF766,
ZNF767P, ZNF771, ZNF774, ZNF775, ZNF776, ZNF785, ZNF786, ZNF789, ZNF79, ZNF808, ZNF814, ZNF821, ZNF826P, ZNF831, ZNF860, ZNF865, ZNF875, ZNF880, ZNF93, ZNHIT3, ZNRD2, ZNRF2, ZP1, ZRANB2, ZRANB2-DT,
ZRSR2, ZSCAN21, ZSCAN23, ZSCAN32, ZSCAN5A, ZSCAN5A-AS1, ZSWIM3, ZW10, ZWILCH, ZYX, ZZZ3
